microRNA set: TIA1
Species: Homo sapiens
Database: miEAA, NPInter mature

microRNAs (72):
- hsa-miR-211-5p
- hsa-miR-582-3p
- hsa-miR-138-2-3p
- hsa-miR-887-3p
- hsa-miR-664a-3p
- hsa-miR-1229-3p
- hsa-miR-4311
- hsa-miR-20a-3p
- hsa-miR-508-3p
- hsa-miR-140-3p
- hsa-miR-4307
- hsa-miR-590-3p
- hsa-miR-623
- hsa-miR-425-3p
- hsa-miR-548x-3p
- hsa-miR-1305
- hsa-miR-581
- hsa-miR-567
- hsa-miR-367-3p
- hsa-miR-146a-3p
- hsa-miR-17-3p
- hsa-miR-92a-1-5p
- hsa-miR-125a-3p
- hsa-miR-106a-3p
- hsa-miR-4312
- hsa-miR-628-3p
- hsa-miR-186-3p
- hsa-miR-510-5p
- hsa-miR-155-3p
- hsa-miR-4275
- hsa-miR-139-3p
- hsa-miR-371a-3p
- hsa-miR-505-3p
- hsa-miR-570-3p
- hsa-miR-208a-3p
- hsa-miR-708-3p
- hsa-miR-548o-3p
- hsa-miR-25-3p
- hsa-miR-498-5p
- hsa-miR-300
- hsa-miR-363-3p
- hsa-miR-381-3p
- hsa-miR-1207-3p
- hsa-miR-764
- hsa-miR-579-3p
- hsa-miR-3185
- hsa-miR-1253
- hsa-miR-876-3p
- hsa-miR-552-3p
- hsa-miR-93-3p
- hsa-miR-32-3p
- hsa-miR-649
- hsa-miR-548l
- hsa-miR-335-3p
- hsa-miR-1323
- hsa-miR-556-3p
- hsa-miR-635
- hsa-miR-204-5p
- hsa-miR-331-3p
- hsa-miR-205-3p
- hsa-miR-3200-3p
- hsa-miR-208b-3p
- hsa-miR-92b-3p
- hsa-miR-4293
- hsa-miR-921
- hsa-miR-421
- hsa-miR-323a-3p
- hsa-miR-520d-3p
- hsa-miR-33a-3p
- hsa-miR-3167
- hsa-miR-1293
- hsa-miR-513a-3p
